regulation of tolerance induction dependent upon immune response
Homo sapiens, Gene Ontology annotations

Any process that modulates the frequency, rate, or extent of tolerance induction dependent upon immune response.

Identifier: GO:0002652
Synonyms: regulation of immune response-dependent tolerance induction
Parent terms: is a regulation of tolerance induction; is a regulation of adaptive immune response based on somatic recombination of immune receptors built from immunoglobulin superfamily domains
Regulates: regulates tolerance induction dependent upon immune response
Child terms with annotated genes: regulation of peripheral tolerance induction (2)
Aspect: biological process
Evidence codes: IEA electronic annotation

Genes annotated directly (1):
- HAVCR2 (hepatitis A virus cellular receptor 2): involved in, IEA

Further genes annotated to more specific terms (2):
BTLA, TNFRSF14
